Gene list: Cells - Cultured Fibroblasts Male 40-49
Species: Homo sapiens
Database: Enrichr library GTEx Tissues V8 2023
Set type: genes expressed above or below average in a tissue or tissue sample
Resource: https://gtexportal.org/home/

Up-regulated or higher (100):
- BRIX1 (biogenesis of ribosomes BRX1)
- DSEL (dermatan sulfate epimerase like)
- SRGAP1 (SLIT-ROBO Rho GTPase activating protein 1)
- FAP (fibroblast activation protein alpha)
- MME (membrane metalloendopeptidase)
- IGF2BP3 (insulin like growth factor 2 mRNA binding protein 3)
- CD109 (CD109 molecule)
- MYOF (myoferlin)
- RAI14 (retinoic acid induced 14)
- PCDH18 (protocadherin 18)
- NID2 (nidogen 2)
- OR1J4 (olfactory receptor family 1 subfamily J member 4)
- PAPPA (pappalysin 1)
- CCBE1 (collagen and calcium binding EGF domains 1)
- IKBIP (IKBKB interacting protein)
- FKBP10 (FKBP prolyl isomerase 10)
- EIF2AK4 (eukaryotic translation initiation factor 2 alpha kinase 4)
- STEAP1B (STEAP family member 1B)
- LOX (lysyl oxidase)
- COL12A1 (collagen type XII alpha 1 chain)
- COL1A1 (collagen type I alpha 1 chain)
- FZD2 (frizzled class receptor 2)
- DKK1 (dickkopf Wnt signaling pathway inhibitor 1)
- TGFBI (transforming growth factor beta induced)
- CHML (CHM like Rab escort protein)
- OR1Q1 (olfactory receptor family 1 subfamily Q member 1)
- LRP12 (LDL receptor related protein 12)
- OLFML3 (olfactomedin like 3)
- CALU (calumenin)
- TNFRSF10D (TNF receptor superfamily member 10d)
- PCDHGB4 (protocadherin gamma subfamily B, 4)
- C6orf120 (chromosome 6 open reading frame 120)
- THBS1 (thrombospondin 1)
- SNAI2 (snail family transcriptional repressor 2)
- FGF5 (fibroblast growth factor 5)
- ZNF281 (zinc finger protein 281)
- TRAM2 (translocation associated membrane protein 2)
- DCBLD2 (discoidin, CUB and LCCL domain containing 2)
- PRR16 (proline rich 16)
- LAMC1 (laminin subunit gamma 1)
- ARSJ (arylsulfatase family member J)
- TRAM1 (translocation associated membrane protein 1)
- IGF2BP2 (insulin like growth factor 2 mRNA binding protein 2)
- TNPO1 (transportin 1)
- PCOLCE (procollagen C-endopeptidase enhancer)
- PLOD2 (procollagen-lysine,2-oxoglutarate 5-dioxygenase 2)
- AZI2 (5-azacytidine induced 2)
- COL6A3 (collagen type VI alpha 3 chain)
- SNAPC1 (small nuclear RNA activating complex polypeptide 1)
- LOXL2 (lysyl oxidase like 2)
- COL1A2 (collagen type I alpha 2 chain)
- FKBP14 (FKBP prolyl isomerase 14)
- GPX8 (glutathione peroxidase 8 (putative))
- ALDH1L2 (aldehyde dehydrogenase 1 family member L2)
- CCDC80 (coiled-coil domain containing 80)
- ADAMTS2 (ADAM metallopeptidase with thrombospondin type 1 motif 2)
- GCNT1 (glucosaminyl (N-acetyl) transferase 1)
- NECTIN3 (nectin cell adhesion molecule 3)
- PCDHGA11 (protocadherin gamma subfamily A, 11)
- ADAMTS6 (ADAM metallopeptidase with thrombospondin type 1 motif 6)
- FBN1 (fibrillin 1)
- CKAP4 (cytoskeleton associated protein 4)
- RECK (reversion inducing cysteine rich protein with kazal motifs)
- STC2 (stanniocalcin 2)
- VGLL3 (vestigial like family member 3)
- TMEM119 (transmembrane protein 119)
- ASCC3 (activating signal cointegrator 1 complex subunit 3)
- ADAM12 (ADAM metallopeptidase domain 12)
- HS3ST3B1 (heparan sulfate-glucosamine 3-sulfotransferase 3B1)
- KCNK2 (potassium two pore domain channel subfamily K member 2)
- NT5E (5'-nucleotidase ecto)
- FN1 (fibronectin 1)
- TWIST2 (twist family bHLH transcription factor 2)
- CTHRC1 (collagen triple helix repeat containing 1)
- RCN3 (reticulocalbin 3)
- HOXC8 (homeobox C8)
- CLEC11A (C-type lectin domain containing 11A)
- ULBP1 (UL16 binding protein 1)
- ADAM9 (ADAM metallopeptidase domain 9)
- TTPAL (alpha tocopherol transfer protein like)
- YIPF5 (Yip1 domain family member 5)
- PCDHGA12 (protocadherin gamma subfamily A, 12)
- STEAP1 (STEAP family member 1)
- HMGA2 (high mobility group AT-hook 2)
- TWIST1 (twist family bHLH transcription factor 1)
- XPOT (exportin for tRNA)
- GREM1 (gremlin 1, DAN family BMP antagonist)
- RCN1 (reticulocalbin 1)
- FBN2 (fibrillin 2)
- FRMD6 (FERM domain containing 6)
- HIF1A (hypoxia inducible factor 1 subunit alpha)
- OPN3 (opsin 3)
- PTX3 (pentraxin 3)
- EDA2R (ectodysplasin A2 receptor)
- GPR176 (G protein-coupled receptor 176)
- KDELR3 (KDEL endoplasmic reticulum protein retention receptor 3)
- CITED2 (Cbp/p300 interacting transactivator with ED-rich tail 2)
- SEC22B (SEC22 homolog B, vesicle trafficking protein)
- WNT5A (Wnt family member 5A)
- COL5A2 (collagen type V alpha 2 chain)
